Organism: Rattus norvegicus
Source: Gene Ontology annotations
Aspect: biological process
Evidence codes: ISO sequence orthology; ISS sequence or structural similarity

Genes annotated directly (2):
- Ubr5 (ubiquitin protein ligase E3 component n-recognin 5): involved in, ISS; ISO
- Trip12 (thyroid hormone receptor interactor 12): involved in, ISS; ISO

GO term: heterochromatin boundary formation
A process that forms a boundary that limits the spreading of heterochromatin along a chromosome.
Identifier: GO:0033696
Synonyms: regulation of extent of heterochromatin formation
Parent terms: is a heterochromatin organization; part of heterochromatin formation
